GO term: protein localization to cell surface
Species: Gallus gallus
Database: Gene Ontology annotations
Description: A process in which a protein is transported to, or maintained in, a location within the external part of the cell wall and/or plasma membrane.
Identifier: GO:0034394
Synonyms: protein localisation at cell surface; protein localization at cell surface
Parent terms: is a intracellular protein localization
Aspect: biological process
Evidence codes: IBA biological aspect of ancestor; IEA electronic annotation

Genes annotated directly (5):
- GGA2 (golgi associated, gamma adaptin ear containing, ARF binding protein 2): involved in, IBA; IEA
- RIC3 (RIC3 acetylcholine receptor chaperone): involved in, IBA
- GGA1 (golgi associated, gamma adaptin ear containing, ARF binding protein 1): involved in, IBA; IEA
- GGA3 (golgi associated, gamma adaptin ear containing, ARF binding protein 3): involved in, IBA; IEA
- A0A8V0YJG8: involved in, IBA

Genes annotated directly: involved in, IEA (11):
- ARF6 (ADP ribosylation factor 6)
- CTNNB1 (catenin beta 1)
- EMP2 (epithelial membrane protein 2)
- FBLN5 (fibulin 5)
- FGF10 (fibroblast growth factor 10)
- JAM3 (junctional adhesion molecule 3)
- PTPRK (protein tyrosine phosphatase, receptor type K)
- PTPRU (protein tyrosine phosphatase, receptor type U)
- USP4 (ubiquitin specific peptidase 4)
- VCL (vinculin)
- VPS54 (VPS54 subunit of GARP complex)
